Organism: Homo sapiens
Source: miEAA, miRTarBase mature

microRNAs (13):
hsa-miR-142-3p, hsa-miR-30a-5p, hsa-miR-329-3p, hsa-miR-362-3p, hsa-miR-3658, hsa-miR-3941, hsa-miR-4477a, hsa-miR-4643, hsa-miR-4789-3p, hsa-miR-603, hsa-miR-6755-3p, hsa-miR-6818-3p, hsa-miR-8485

microRNA set: CLEC4D
